# reproductive system development variant

Organism: Caenorhabditis elegans
Source: WormEnrichr library Phenotype AutoRIF
Set type: genes linked to the term through PubMed papers that mention both

Genes (14):
- hpl-1 (Chromobox protein homolog hpl-1)
- lin-13 (Zinc finger protein lin-13)
- unc-52 (Basement membrane proteoglycan;Basement membrane-specific heparan sulfate proteoglycan core protein;Ig-like domain-containing protein)
- clh-3 (Chloride channel protein;Chloride channel protein clh-3)
- utx-1 (JmjC domain-containing protein)
- htas-1 (Histone H2A)
- mys-2 (Histone acetyltransferase)
- htz-1 (Histone H2A.V)
- his-71 (Histone H3.3 type 1)
- mys-1 (Histone acetyltransferase Tip60 homolog)
- ceh-22 (Homeobox domain-containing protein;Homeobox protein ceh-22)
- his-72 (Histone H3.3 type 2)
- epi-1 (Laminin-like protein epi-1)
- hpl-2 (Chromobox protein homolog hpl-2)
